Transcription factor: YBX1 (Y-box binding protein 1)
Species: Homo sapiens
Database: ChEA3 tissue library, other lower GI
Content: genes co-expressed with the factor in samples of this tissue

Co-expressed genes (300):
ACTN4, GAL3ST3, OVOL3, SPOCK2, RP11-807H22.6, TRBV5-4, GPR45, CTC-432M15.3, SLC7A5, KRT75, MYL7, WNT10A, TAF9P3, TRBV5-8, FOXR2, SOSTDC1, SBK2, CRIPTOP7, LONRF2P1, LRRN4, TRIM43, RP11-548K12.4, AMBN, SLC38A8, HOXC13,
IGFL1, MAGEC2, TRIM49, GJA8, RP1-253B10.1, RP11-554D14.4, TRIM53AP, MAGEC1, TRIM49C, CTD-2127O16.2, TRIM49D1, LEUTX, FLG, IGFL1P1, PRAMEF2, RP11-432M8.17, AC009237.17, AC009238.7, CLDN16, SUMO2P1, ABLIM1, H2AC9P, MRGPRX1, AC254944.1, TRIM53CP,
OR2T3, RP11-432M8.11, TRIM53BP, MARK2P5, RP11-529A4.4, AKT2, ABCA4, MRPL45P1, WFDC9, CT47A7, SSX1, DHFRP1, TARDBPP1, TRBV7-4, AC093698.4, RP11-688H10.1, AC009237.16, SLC6A15, PRDM13, GPI, MAGEA12, KRT6A, CTC-459F4.7, PRAMEF34P, TRBV5-7,
MAGEA11, PRAMEF27, PRAMEF5, UPK3B, SSX2, CDH6, RP4-789D17.4, OR13K1P, RP11-366M4.19, RP11-415I12.2, RP11-252I13.1, RP11-554D14.3, AC090774.2, EMX1, H2BW1, MBD3L2, RNASEH1P2, AC002075.3, AC005758.1, PRAMEF12, RP11-466C23.5, UBTFL3, SOD2P1, RP11-322L17.1, RP11-811I15.1,
TRIM51BP, MRPL49P2, RP11-321E2.8, RP11-746M1.2, BCRP9, CARS1P2, PDSS1P2, AP000705.6, RP4-775C13.3, FKBP1AP2, AC009238.8, WFDC10A, OR2T2, OR2W3, GYG1P2, RP11-432M8.9, KLK5, CAPNS1, EYA4, RP11-447G11.1, ANKH, SAMD4B, TRBV12-5, OR2T11, GTF3AP2,
PRAMEF8, OR5AW1P, RP11-134E15.1, OR7E19P, MBD3L3, ZIC2, RP1-179P9.3, RP11-698E18.1, SNRPD2P2, RP11-321E2.13, RP11-548B3.3, RP11-432M8.8, KRTAP19-7, PRPF19P1, RARRES2P8, RP11-478L17.1, SSU72L1, RP11-25D10.2, RP11-69L16.6, DLX4, HMGN1P17, SSU72L4, CLDN1, ALPK2, RDH8,
COL11A1, MTND2P23, TRBV7-7, FSCB, RP11-1113L8.6, ZIC4, ENTREP2, KRT80, RP5-1158E12.2, MAGEA3, CTB-161J7.2, TRBV12-2, EPCIP, TRBV17, APLP1, PCDHAC2, ANKRD1, SH3BP4, ATP6V1E1P1, OR2G6, SSU72L6, CTC-534B23.1, FAT2, CPNE4, ZIC5,
PPP4R3C, TBX20, PDCL2, AC104389.32, KCNB2, RP11-560I19.2, TPM3, POM121, SELENOV, RP11-321E2.10, GRIN2B, SPINT2, ZIC1, SLC48A1, ATP5F1B, SYS1-DBNDD2, YWHAEP1, SLC8A3, RP5-862P8.3, RP11-123C21.1, SSX2B, RP11-547M24.1, SLC2A3P1, RP11-419C19.1, OR2T32P,
RP11-286B5.1, NKX2-4, CES5AP1, CDK15, SIPA1L3, BP-2171C21.5, UQCRFS1, EPHA2, MBD3L4, RP11-554D14.5, GNG5B, RP11-351I24.3, RP5-1022E24.6, LARP1, RP11-167P23.4, TUBB, CTD-2535P7.2, PRAMEF4, RP11-1079J22.1, RP11-1324A7.2, RP11-476J6.1, RP11-702C7.2, RP11-9G10.1, RPL31P61, RP11-344E13.1,
RP11-12D5.3, HSPA9, RP4-663N10.2, HMGN3P1, HIGD1AP15, CCN2, RPSAP44, POM121C, AKAP8P1, CDH2, ELF4, AMOTL2, LSM12P1, EPHA7, KLHDC8A, PRAMEF7, RP11-50D9.4, TRIM43B, TENT5D, OR11N1P, SCGB1C2, NDUFB4P9, AC006262.11, SIGLEC30P, RP11-417N10.5,
RP11-548K12.10, CALHM4, LOC401913, SUPT5H, TRBV12-1, RP1-186E20.1, RNASEH1P1, AJUBA, TRIM48, UCHL1, RP11-561N12.2, PCDHGC4, AC021876.4, GRID2, AC004006.2, RP11-241F15.5, PI3, RP11-536C10.26, POM121L2, OR51M1, ODC1, MSN, NUAK2, ZNF619P1, AC000362.1,
OR2T34, HMGA1P7, OTX1, SNRNP200, SLC25A3, HEG1, NOX3, TRBV7-8, TEX36, WFDC13, OR10A3, RP11-735A19.2, HDGF, AC079741.2, CSNK2A2, MYRF, DAG1, TRAF3, GAL3ST2, RHOA, RP11-305F5.2, FGF18, OR1F1, FGF19, MFN2
